resistance to chemicals: increased (amsacrine)
Saccharomyces cerevisiae S288C, Saccharomyces Genome Database phenotype annotations

Parent terms: is a resistance to chemicals: increased

Genes whose perturbation gives this phenotype (1):
- TOP2 (DNA topoisomerase 2): conditional, classical genetics PMID:8395511; reduction of function, classical genetics, exhibits elevated resistance to amsacrine compared to wt; similar results with CP-115,953 PMID:9786915; reduction of function, classical genetics PMID:18723844
